Organism: Mus musculus
Source: Rat Genome Database disease ontology annotations
Evidence codes: IAGP association of genotype and phenotype; IEP expression pattern; ISO sequence orthology

Genes annotated directly (76):
- Abcb1a (ATP-binding cassette, sub-family B member 1A): disease progression, ISO PMID:11888090
- Amer1 (APC membrane recruitment 1): ISO from ClinVar PMID:19079258; ISO from CTD PMID:28825729
- Apoc3 (apolipoprotein C-III): ISO PMID:22160518
- Arid1a (AT-rich interaction domain 1A): ISO from CTD PMID:28825729
- Asxl1 (ASXL transcriptional regulator 1): ISO from CTD PMID:28825729
- Bcl2l1 (BCL2-like 1): disease progression, ISO PMID:15717629
- Bcor (BCL6 interacting corepressor): ISO from CTD PMID:28825729
- Bcorl1 (BCL6 co-repressor-like 1): ISO from CTD PMID:28825729
- Bmp4 (bone morphogenetic protein 4): ISO from ClinVar PMID:19249007
- Bmp7 (bone morphogenetic protein 7): ISO PMID:9808158
- Brca2 (breast cancer 2, early onset): ISO from CTD; ISO from OMIM; ISO from ClinVar PMID:10227398; 7 more | susceptibility, ISO PMID:15689453
- Ccnd2 (cyclin D2): ISO PMID:15797629
- Cd44 (CD44 antigen): ISO PMID:12131349
- Cdk4 (cyclin dependent kinase 4): disease progression, ISO PMID:15797629
- Cdkn1b (cyclin dependent kinase inhibitor 1B): disease progression, ISO PMID:14760081
- Cdkn2a (cyclin dependent kinase inhibitor 2A): ISO PMID:17369505
- Chek2 (checkpoint kinase 2): ISO from ClinVar PMID:10617473
- Col6a3 (collagen, type VI, alpha 3): ISO from CTD PMID:28825729
- Col7a1 (collagen, type VII, alpha 1): ISO from ClinVar PMID:10504458
- Ctnnb1 (catenin beta 1): ISO from ClinVar PMID:10597266; ISO PMID:12239584; ISO PMID:12890743; 1 more
- Cxcr2 (C-X-C motif chemokine receptor 2): ISO PMID:17634442
- Dgcr8 (DGCR8, microprocessor complex subunit): ISO from CTD PMID:28825729
- Dicer1 (dicer 1, ribonuclease type III): ISO from CTD PMID:28825729
- Dis3l2 (DIS3 like 3'-5' exoribonuclease 2): ISO PMID:22306653
- Drosha (drosha, ribonuclease type III): ISO from CTD PMID:28825729
- Erbb2 (erb-b2 receptor tyrosine kinase 2): ISO PMID:16932912
- Fancm (Fanconi anemia, complementation group M): ISO from ClinVar PMID:17289582
- Flt1 (FMS-like tyrosine kinase 1): severity, ISO PMID:12560388
- Fzd6 (frizzled class receptor 6): ISO from ClinVar
- Fzd7 (frizzled class receptor 7): ISO PMID:12057921
- Glipr1 (GLI pathogenesis related 1): ISO from CTD PMID:18030365
- Gpc3 (glypican 3): ISO from CTD; ISO from OMIM; ISO from ClinVar PMID:10402475
- Gpc4 (glypican 4): ISO from CTD; ISO from ClinVar PMID:25741868
- H19 (H19, imprinted maternally expressed transcript): ISO from CTD | susceptibility, ISO PMID:11436121
- Hif1a (hypoxia inducible factor 1, alpha subunit): severity, ISO PMID:17937859
- Igf1r (insulin-like growth factor I receptor): ISO PMID:22529373; ISO PMID:8390684 | treatment, ISO PMID:8390684
- Igf2 (insulin-like growth factor 2): ISO from CTD PMID:8252039
- Igf2r (insulin-like growth factor 2 receptor): ISO PMID:9070652
- Jup (junction plakoglobin): disease progression, ISO PMID:17633921
- Kdm4d (lysine (K)-specific demethylase 4D): ISO PMID:24219278
- Kit (Kit proto-oncogene receptor tyrosine kinase): disease progression, ISO PMID:19010635
- Lin28a (lin-28 homolog A): IAGP from MouseDO
- Map3k4 (mitogen-activated protein kinase kinase kinase 4): ISO from CTD PMID:28825729
- Max (Max protein): ISO from CTD PMID:28825729
- Med12 (mediator complex subunit 12): ISO from ClinVar PMID:25741868
- Mllt1 (myeloid/lymphoid or mixed-lineage leukemia; translocated to, 1): ISO from CTD PMID:28825729
- Mthfr (methylenetetrahydrofolate reductase): susceptibility, ISO PMID:19346876
- Myc (Myc proto-oncogene, bHLH transcription factor): IEP PMID:21983638 | severity, ISO PMID:18260125
- Mycn (Mycn proto-oncogene, bHLH transcription factor): ISO from CTD PMID:28825729
- Nono (non-POU-domain-containing, octamer binding protein): ISO from CTD PMID:28825729
- Nynrin (NYN domain and retroviral integrase containing): ISO from ClinVar PMID:28492532
- Pak1 (p21 (RAC1) activated kinase 1): ISO PMID:12165855
- Pax2 (paired box 2): ISO PMID:12057921; ISO PMID:7937920
- Pcna (proliferating cell nuclear antigen): disease progression, ISO PMID:11869017
- Ptgs2 (prostaglandin-endoperoxide synthase 2): ISO PMID:16945639
- Rest (RE1-silencing transcription factor): ISO from CTD PMID:26551668
- Serpinf1 (serine (or cysteine) peptidase inhibitor, clade F, member 1): ISO PMID:16863836
- Six1 (sine oculis-related homeobox 1): ISO from CTD PMID:28825729 | severity, ISO PMID:22180226; ISO PMID:25670083
- Six2 (sine oculis-related homeobox 2): ISO from CTD PMID:28825729
- Slc2a1 (solute carrier family 2 (facilitated glucose transporter), member 1): severity, ISO PMID:22483234
- Smad4 (SMAD family member 4): ISO from ClinVar PMID:25741868
- Stat1 (signal transducer and activator of transcription 1): ISO PMID:16799645
- Stat3 (signal transducer and activator of transcription 3): disease progression, ISO PMID:17937859
- Terc (telomerase RNA component): disease progression, ISO PMID:16172460
- Tert (telomerase reverse transcriptase): disease progression, ISO PMID:16172460
- Timp4 (tissue inhibitor of metalloproteinase 4): ISO PMID:11466614
- Top2a (topoisomerase (DNA) II alpha): ISO PMID:12438255; ISO PMID:16556665
- Trim28 (tripartite motif-containing 28): ISO from ClinVar PMID:25741868
- Trip13 (thyroid hormone receptor interactor 13): ISO from CTD PMID:28553959
- Trp53 (transformation related protein 53): ISO from CTD PMID:28825729
- Trp73 (transformation related protein 73): ISO PMID:10760569
- Vegfc (vascular endothelial growth factor C): disease progression, ISO PMID:17257131
- Vhl (von Hippel-Lindau tumor suppressor): ISO from CTD PMID:11880179; ISO PMID:11880179; ISO from ClinVar PMID:18551016
- Wif1 (Wnt inhibitory factor 1): ISO PMID:16575872
- Wt1 (WT1 transcription factor): ISO from OMIM; ISO from ClinVar PMID:10094551; ISO PMID:1316081; 3 more
- Xpo5 (exportin 5): ISO from CTD PMID:28825729

Further genes annotated to more specific terms (12):
Ezh2, Ctr9, Sall1, Suz12, Pou6f2, Pax6, Ar, Bmi1, Elp4, Tek, Dis3, Vegfa

Disease: nephroblastoma
A kidney cancer that affects the kidneys and typically occuring in children.
Identifier: DOID:2154
Synonyms: bilateral Wilms tumor; childhood renal Wilms' cancer; nephroblastomas; renal Wilms tumor; Wilm's tumor; Wilms tumor
Parent terms: is a kidney cancer; is a Complex and Mixed Neoplasms; is a Hereditary Neoplastic Syndromes
Child terms with annotated genes: Perlman syndrome (5); WAGR syndrome (3); Denys-Drash syndrome (2); renal Wilms' tumor (11); hereditary Wilms' tumor (5); Global Developmental Delay, Lung Cysts, Overgrowth, and Wilms Tumor (1)
